axolemma
Bos taurus, Gene Ontology annotations

The portion of the plasma membrane surrounding an axon; it is a specialized trilaminar random mosaic of protein molecules floating within a fluid matrix of highly mobile phospholipid molecules, 7-8 nm in thickness.

Identifier: GO:0030673
Synonyms: axonal membrane
Parent terms: is a neuron projection membrane; part of main axon
Aspect: cellular component
Evidence codes: IEA electronic annotation; ISS sequence or structural similarity

Genes annotated directly (1):
- MYO1D (myosin ID): located in, ISS

Genes annotated directly: located in, IEA (4):
- SPTBN1 (spectrin beta, non-erythrocytic 1)
- CNTNAP2 (contactin associated protein 2)
- KCNC1 (potassium voltage-gated channel subfamily C member 1)
- ROBO2 (roundabout guidance receptor 2)
